protein retention in ER lumen
Candida parapsilosis CDC317, Gene Ontology annotations

The retention in the endoplasmic reticulum (ER) lumen of soluble resident proteins. Sorting receptors retrieve proteins with ER localization signals, such as KDEL and HDEL sequences or some transmembrane domains, that have escaped to the cis-Golgi network and return them to the ER. Abnormally folded proteins and unassembled subunits are also selectively retained in the ER.

Identifier: GO:0006621
Parent terms: is a maintenance of protein localization in endoplasmic reticulum
Aspect: biological process
Evidence codes: IEA electronic annotation

Genes annotated directly (1):
- CPAR2_403280 (uncharacterized protein): acts upstream of or within, IEA
